positive regulation of cytokine production (GO:0001819)
Mus musculus, miEAA, GO Annotations indirect mature

microRNAs (77):
- mmu-miR-3097-3p
- mmu-miR-205-5p
- mmu-miR-431-5p
- mmu-miR-16-5p
- mmu-miR-3103-3p
- mmu-miR-194-5p
- mmu-miR-196b-5p
- mmu-miR-717
- mmu-miR-466m-5p
- mmu-let-7b-5p
- mmu-miR-490-5p
- mmu-miR-19b-3p
- mmu-miR-1903
- mmu-miR-140-5p
- mmu-miR-136-5p
- mmu-miR-26a-5p
- mmu-miR-466h-5p
- mmu-miR-425-5p
- mmu-miR-15a-5p
- mmu-miR-1894-5p
- mmu-miR-351-5p
- mmu-miR-495-3p
- mmu-miR-296-3p
- mmu-miR-124-3p
- mmu-miR-301b-3p
- mmu-miR-149-5p
- mmu-miR-124-5p
- mmu-miR-466i-5p
- mmu-miR-125b-5p
- mmu-miR-7b-5p
- mmu-miR-712-5p
- mmu-miR-34b-5p
- mmu-miR-30e-5p
- mmu-miR-125a-5p
- mmu-miR-188-5p
- mmu-miR-669e-5p
- mmu-miR-5128
- mmu-miR-19a-3p
- mmu-miR-466k
- mmu-miR-455-3p
- mmu-miR-1192
- mmu-miR-692
- mmu-miR-211-5p
- mmu-miR-487b-3p
- mmu-miR-297a-5p
- mmu-miR-297b-5p
- mmu-miR-21a-5p
- mmu-miR-329-3p
- mmu-miR-466f-3p
- mmu-miR-466j
- mmu-miR-204-5p
- mmu-miR-181a-5p
- mmu-miR-297c-5p
- mmu-miR-27a-3p
- mmu-miR-466l-3p
- mmu-miR-876-3p
- mmu-miR-339-5p
- mmu-miR-338-5p
- mmu-miR-298-5p
- mmu-miR-3108-5p
- mmu-miR-669m-5p
- mmu-miR-126a-5p
- mmu-let-7e-5p
- mmu-miR-362-3p
- mmu-miR-146a-5p
- mmu-miR-466d-5p
- mmu-miR-1964-5p
- mmu-miR-466n-5p
- mmu-miR-546
- mmu-miR-96-3p
- mmu-miR-467f
- mmu-miR-1897-3p
- mmu-miR-466l-5p
- mmu-miR-511-3p
- mmu-miR-196a-5p
- mmu-miR-1199-5p
- mmu-miR-686
